# GO0033327 leydig cell differentiation

Organism: Mus musculus
Source: miEAA, miRWalk GO mature

microRNAs (14):
mmu-let-7b-5p, mmu-miR-122-5p, mmu-miR-15a-5p, mmu-miR-16-5p, mmu-miR-181a-5p, mmu-miR-195a-5p, mmu-miR-219a-5p, mmu-miR-223-3p, mmu-miR-30e-5p, mmu-miR-340-5p, mmu-miR-362-5p, mmu-miR-449a-5p, mmu-miR-758-3p, mmu-miR-7b-5p
